EGR1 20690147 ChIP-Seq ERYTHROLEUKEMIA Human (part 1 of 2)
Homo sapiens, Enrichr library ChEA 2022

Study: PMID:20690147
Set type: target genes near binding peaks of a transcription factor in ChIP experiments
Resource: https://maayanlab.cloud/chea3/

Genes (4931):
TMUB1, RAB12, OR13J1, MYL3, MYT1, SNX21, YPEL4, SLC44A5, MINK1, TIMM44, FAF1, SRMS, OR12D2, NUCKS1, CPA5, CTNNBIP1, SOX13, SRPK2, RYR2, PPFIA3, ABCC4, TSPAN1, NQO1, NCLN, MORN3,
SPCS2, ZNF595, NT5C1A, CAPN9, PHIP, SACK1F, VWA1, HSPA1A, BCAS4, VASP, EEA1, STAT1, ETV3, MBD3, TNFAIP2, CHD7, GALT, RALGPS2, CDC23, CXCL12, NFE2L2, CYBRD1, STARD7, REST, GPR84,
SACS, ATCAY, TRIM47, EYA3, TACR2, DLL4, CCDC82, RGS20, ZBED4, SERPINB1, MBOAT2, COX6A2, SNX27, FLYWCH1, RBCK1, FOXK2, ZNF414, OR10H1, BCAT2, MLXIPL, PNMA3, ZNF22, RAB33B, VAMP3, EMILIN2,
PRDM16, SIX1, COL22A1, SYNGAP1, TSNARE1, VAPA, COMP, TIGD2, SCARA3, ARID3B, SLC19A1, FCHSD2, ZFR, TCERG1L, N4BP1, TRIP10, CD248, RAB20, TUBB6, MTHFD1L, UIMC1, CACNG4, PLCG2, DYRK1B, GSPT1,
ZNF219, OR10C1, LY6G5C, ERC2, NUDT4, DUSP2, SLC9A3, U2AF2, CIRBP, DAXX, LEP, MYBPC2, WDR48, GNG7, CBLN1, KCNK15, BGN, PPARD, PINX1, CHRNA7, MAD2L2, HBEGF, ST7, ZBTB39, TMPO,
NEUROG2, UPK3B, PIK3C3, KIF3B, RAB40C, DMBX1, NXPH3, PNPLA7, SLC22A3, HHEX, KCTD2, RSBN1, GIPR, AMPD3, CAMSAP1, UBASH3A, TTBK1, LMNA, ADCY8, CNOT4, BRDT, BCL3, MOCOS, WNT16, ESRRA,
HMGB2, USP7, FABP5, COL11A2, CST3, SART1, RCC2, ATP2A2, IVNS1ABP, NUP214, CABLES2, MVD, KRAS, FPGT, TMEM63C, CTNNB1, GSTO1, RAPGEFL1, NOL3, MPPED1, FANCE, GAB1, IGFBPL1, TMEM92, ARHGAP22,
MYL2, CAMTA1, SOHLH1, SLC12A7, MAN1A1, TMTC1, TAP2, PIGG, DAPK1, OPCML, USP21, EVL, DICER1, TSPAN12, PELI2, PLXDC1, SCARF1, SOCS3, GDF1, EMP3, GPC2, ARHGAP20, XYLT1, SLC1A4, ECEL1,
UBE2Z, CCDC107, UCK1, TRADD, DYNC1LI2, CDKN2C, MMP15, SYNGR3, TOM1, SCAP, AP1M1, IGF2, SH3TC1, ADAMTS10, FOXA2, RNPEPL1, PRMT1, HECTD3, NDRG1, TSEN54, TUSC3, CUL7, ACD, VAC14, MIDN,
ZNF74, PAK4, SIRT6, REV3L, MED8, CROT, INSIG2, DPP4, QTGAL, SIRT2, TRH, CACNG2, ZNF574, FRMD6, TAC1, CDC5L, OLIG1, PPP1R9A, SEMA4C, TSPAN4, ACTL6A, CHRNA4, RBBP7, PHYHIP, ANTXR2,
ZNF667, TRIM37, CSNK1G1, SLC30A3, STK17A, NPHP4, TM6SF2, TMEM18, MYOM3, RNASEH1, RAB31, PTHLH, BRSK1, PPP1R3F, ATP2C2, MGST3, ZNF335, ZNF786, ZHX1, TSGA10IP, HSF1, ZBTB6, PACSIN2, ID4, COX5B,
GLI2, GAL3ST4, ELAVL3, SYT12, PPM1J, TAF5L, CAND1, SET, SLC22A4, KLHL26, ZHX2, PFKFB3, CXXC4, ASCL1, EGR2, ABCA12, CCHCR1, ZNF319, NKPD1, HTR5A, DENND2C, CYB561D1, TRAM1, SAMD10, SLC25A29,
FBXL13, CEACAM5, ZDHHC17, KRIT1, OBSCN, MRPL23, MAP1LC3B, TP53BP2, TLE3, ASB1, CISH, SCPEP1, FZD8, VAV2, RELN, FNDC3B, MMP24, TRIM44, KLC3, SIRAL1, MYO1C, IRAK2, SDK1, ADAM22, MMP11,
HBM, CDC42EP1, CD58, CARM1, DENND2A, CCDC28B, USP37, ZBTB17, FUS, RYR1, YES1, TRIM11, L1TD1, AKT2, CILP2, TTC9B, FGD2, PAFAH1B2, GHRHR, FOXC2, STYX, HSD11B2, PIAS4, LRRK1, ERBB4,
STRN, ATP6V0C, MTA1, TNRC6B, CACNA2D2, DLL1, PLEKHJ1, IGFL2, ZBTB20, PTK7, MBD6, OXSR1, RPLP2, CMBL, OSBPL7, MYL5, PHF2, PMF1, CAPN11, ADAMTSL4, HGD, STAT3, IFRD1, MRPS24, ARSF,
TUBB, AP3S1, SLC37A3, CSMD2, CCL22, WDTC1, IPPK, SPDEF, NT5DC2, NKTR, KCNG2, SCN3B, ORMDL3, ARHGAP8, PFN4, PLEKHA8, IER2, BYSL, CARD10, AKR1A1, SCARB1, OLIG2, ZNF764, BOLA2, PLCH1,
SRF, SBF2, EFNA3, MCF2L2, CFB, RAMP3, SIX2, ASTN2, CRYL1, ZNF565, PCYT2, IRS2, RALY, EPB41L4A, EEF1A1, PALM, PPY, SLC35E1, OAZ1, ACSS1, LMNB1, ELMOD1, ATP8B2, SCFD2, CLNS1A,
RHOQ, WNT11, DSCAML1, PIK3R2, BTNL9, SMPD4, OPHN1, GLDN, KCNN4, LMO2, NAT9, STK32B, TALDO1, LBH, SLC3A2, KRT3, NCAM2, CREBBP, HADHB, GMDS, AMN, PILRB, BANK1, EFHB, SCNN1D,
WDR37, SEMA3B, PRKCA, SH3BP2, JAKMIP1, COL5A3, NANOS1, TBC1D14, POU2F2, DVL2, DEGS1, DHRS13, XYLT2, LRRC3, LYPD6, RASSF3, KCNK4, TUBB2A, MYRIP, SPIRE1, ARHGEF4, ENO2, PRKCE, GPAM, MRPS18A,
SLC30A7, NOL11, RFNG, USP10, CREG2, HDAC6, TBC1D21, TMEM117, KCNJ10, SOX18, BRAF, CEL, ALOX5, ZNF395, FKBP2, SACK1H, LHX9, YWHAB, CAPN5, TRIM62, KIAA0753, SERPINA5, TPM4, BRF1, CLN8,
HCN2, BCL7B, RING1, TBCD, ZFYVE28, ASH1L, MPHOSPH9, SLC39A8, GOT1, SPTB, DDR1, FASN, SSBP2, FIGNL1, NXPH4, DIP2A, PEBP4, LAPTM5, LAMB2, CSMD1, XKR6, TNNT3, CTCFL, GATA4, BANP,
NDRG2, NFE2L1, ANK1, MAN2B2, RABGAP1L, ARL15, SLC11A2, CRIP1, MYO15A, STX18, TNIP1, PDE3B, DLGAP4, SOCS5, SOX7, PGM3, COTL1, TJP2, DISP2, ITPKA, GPR137, YWHAQ, RORC, CROCC, CSF3R,
SLC25A13, HSPH1, SH2B2, SLC5A9, MAPK10, TP53I3, MAOB, IRS4, ZNF140, MCF2L, YWHAG, CNGB3, DAND5, SOX1, LMX1B, ZNF276, GNAL, LSS, TTL, MAP3K12, UBE2R2, PKHD1, GAB4, KLHL13, KIF6,
ZNF653, IL6ST, PTPRM, NTN1, F7, DDX6, GRIA4, DOCK11, OSMR, MIB2, PRKACA, CYFIP1, GALNT6, LIPC, LIF, CEP250, APBA2, FBXW8, ABCC6, POP7, EBF1, HECTD1, UBE2E2, MAP1S, SERPINB9,
ARHGEF7, ACVR2B, SLC37A1, PRTN3, TUFM, STAU1, WDR41, GNG5, PARS2, ANXA6, EGFL8, BMP8B, TRAF7, IMPA2, STK40, FOXP1, STARD8, ZBTB10, TSPAN17, SEZ6, HOXB9, INS-IGF2, PDCD1, PDE2A, DLG5,
TRPM5, PRKRA, CREB5, VPS13B, ARSI, SHKBP1, BTBD6, HOXB4, ZNF488, ZNF784, TCEA3, ZNF212, NBL1, NOVA2, AMZ1, GRHL1, DDAH2, LBP, ZNF558, DAB2IP, PPP1R16B, ZBTB47, ROPN1L, UXS1, SLC4A5,
PSMB7, CELSR1, LSM5, FBXL16, SH3BGRL, TYK2, FGFRL1, ATP13A1, GOLGA3, LYSMD3, TXNDC5, OPN4, KCNH6, CCDC81, LIMK1, WRNIP1, IFNAR2, DSCAM, FRMD4A, CNDP2, IL1R2, SARM1, TTYH1, CLCNKB, RHOG,
OLFML2B, TBX1, CRYAA, PEA15, PPL, B4GALT3, ZNF366, HS3ST6, STAG2, DPYD, TGFBRAP1, NFX1, TBC1D22A, WIPF1, WBP4, DIXDC1, PDE3A, FAM89B, LRRC8D, SPTBN1, EPM2A, RASGRF2, TMEM141, VAMP4, HOOK2,
LHPP, SEMA6C, LRP1, UBE2L6, DOK4, AHNAK, ABR, TCP11L2, NEK6, ATP6V1C2, PTPN4, PVR, WDSUB1, HHAT, RPUSD1, VGF, ZMAT4, UPP2, EZH2, PTGER1, VANGL1, ACOT11, RNF166, WDR5, PRDX6,
REPIN1, MLC1, PROCA1, ZAR1, ANKRD17, CLPB, GIPC2, AXIN1, IL31RA, RANBP3, RFC1, ST3GAL3, RASGEF1B, ENAH, QRICH2, DNAJC5, DLGAP2, OCA2, CALML5, MYL7, BLMH, ALG14, SH3GLB2, SHANK1, GSN,
CDKN2AIP, ANKRD28, POLR1E, CEP170, SOCS2, RPS8, CHRNB4, PGM2, SRCAP, GABBR1, RACGAP1, CLDN5, CNOT6L, HSF2BP, INSR, SEMA6B, SMARCC2, PDZD2, CHAD, BAIAP2, GFI1, FGF5, POPDC3, TMEM145, STIM2,
S100A16, PRKCZ, PTPN23, AGPAT3, CA10, FGFR1, B4GALT7, JAK3, WNT3A, SIAH1, TCERG1, SREBF2, SFXN5, ZNF571, CTDSPL, LSM4, CYP46A1, PDHA1, DNAJC5G, IRX2, ATP2B4, LCORL, RBM14, ASPNAT, FCHSD1,
SLC2A9, CYYR1, CSNK1G3, EIF1B, GAS2L1, VPS35, GAPDH, GLP1R, VASH2, CRY2, OTUD7A, NRXN3, SERAC1, ASB7, STK32A, UTF1, UBE2W, CACNG3, ALDH1B1, RASA4, HSD3B7, PRP4K, CACNB3, TSPAN13, AKAP11,
THYN1, ARPC2, TAS1R3, EPS8L2, TEKT2, CDC42BPB, PANK3, THRB, ARL4A, KLHL5, BCL6, TANC1, TOR1A, APLP2, GLRX2, MXI1, PFKFB2, TRAPPC6A, GMPR, TNNT1, SH2D3C, GPRC5B, PGAM5, ZNF707, SLC6A9,
LARP1, GAB2, OSBPL1A, UNKL, AATF, CBX7, RTEL1, CELSR2, SLC6A3, SH3GL3, IQSEC3, EXOC2, LRP3, SEMA5A, UCHL3, FKBP10, GRSF1, UBC, ZMAT3, BCKDHB, BRIP1, SRI, RASA2, FOXF2, S100A3,
ADAM11, PCGF3, SBK1, TRIM24, FBXL6, GNG8, WNT7B, TMSB10, PDHB, BSDC1, TNNI2, COMMD3, SBSN, WFS1, TM7SF2, LGTN, CTBP2, PPIE, ARID3A, RNF121, WIPI1, CHST3, RPL18, HIP1R, TLL2,
NTNG2, ACTR2, MECP2, CAMK2G, ANGEL1, PDCD10, GNA15, RPL27A, CDKN2D, TSSK3, SIRPA, XPR1, KCNN3, SCTR, ELOVL1, SPACA3, ZNF500, CNIH4, WBP2, ITPR2, UAP1, HPRT1, ZNF771, MRPS33, ANKRD16,
MAPK3, PBX4, PPT2, FAM43B, PPFIA4, ELOVL2, ERF, NQO2, KCTD9, DYNLRB1, ESPN, LASP1, VCL, LAMA5, NFYB, TTC12, PRRX2, TRPM7, CEND1, ZBTB3, ACOT12, ITGB1, DAZAP1, PRDM12, TNFRSF18,
HES2, RUVBL2, CPLX1, SOD1, ATXN2, ERCC6, CSNK1E, PDE9A, ACOT7, TUBB2B, TPM2, MAN2A2, APOA1, ATG4C, PAX8, AOAH, SP8, ADD1, CLIC5, ZNF239, GCLC, MARK4, SLC38A12, KIAA0232, CHAF1B,
POFUT2, UBE2E3, FGFR3, GBA2, RGS14, ANKS6, SOX12, DGKQ, CRTC3, TULP4, CUEDC2, CD52, RANBP10, MTMR1, TRIP6, EEIG2, NR4A3, TRIM72, SMOC2, DCHS1, SSBP4, NENF, FAM89A, ZNF445, PTPN3,
HEXIM2, TMEM87B, TBX21, DNAJB13, GLTP, HSPB1, KLHDC4, KLF11, SPTBN2, MYADM, TNFRSF14, RHBDL1, PCSK2, PHPT1, MRGPRE, EPHA2, ZNF354B, IPO13, GGT1, MEA1, PPARG, DGCR6L, HVCN1, CDC16, CACNG8,
SLC39A4, ABCC1, PPP1CA, FHOD1, PABPC1, LMBR1, GPC6, PTP4A1, DNAJC14, EBNA1BP2, SPATA19, KLK4, ACSL4, TSPAN10, DUSP6, ADAMTS14, SSU72, CTTN, GCNT2, RSPRY1, MAML2, HIVEP1, CMAS, LMX1A, EMX1,
SFMBT2, P2RY6, ST3GAL2, CRELD2, C3, LHX4, PRG3, INTS10, YTHDF1, MDC1, GLDC, DNAJC4, SAP130, IRAK1BP1, OSGIN1, RAC2, SCRT2, SOAT1, GTF2I, CHD3, AKAP12, INHA, CLK4, ZDHHC12, HS3ST1,
UGCG, TRIM26, TRAPPC5, ZNF557, BAIAP3, NPDC1, DNPEP, GPX7, USP34, WNT10A, GTPBP3, RNF2, PTK2, TSC2, OLFML3, YWHAZ, VEGFB, SEMA4A, ARFRP1, WDR90, HES3, ROGDI, TYR, DPEP2, IFNGR1,
SLC9A1, ID2, ADCYAP1R1, NHSL3, CLSPN, TANK, CDC26, B4GALT5, SEC24D, ELMO1, TIPE1, PKP1, IMMP2L, SCN8A, CGREF1, LFNG, DHX9, PPP1R16A, RPS6KA2, TTC9C, GPRIN2, REEP2, CD6, TFEB, ANLN,
JUP, GABARAPL2, CACNA1E, COMT, MEF2D, MAST1, TGFBR1, RPL8, EIF2AK1, CTF1, CHRM2, HP1BP3, ARPC3, RAB3GAP1, EPHX1, FHOD3, HCRTR1, DTNBP1, MMAB, DOCK4, TMPRSS3, ANKRD42, UBAP2, CDC14A, NGFR,
ZP1, DNMT3L, PIN1, OGFRL1, CYP4V2, GAK, THOP1, NPTN, OTX1, ZNF33B, CPA1, DVL1, DYNLT1, ZNF628, ADCY1, CPEB2, TBC1D10A, SLIT2, CDH1, CABLES1, ALMS1, CDKN1A, AXL, RHBDL3, SH3GL1,
MAP3K11, SH2D2A, PAX7, MPL, CITED1, RASGRP2, TRAF2, HIC2, SLC7A8, STARD3, EEIG1, DOHH, ARHGAP10, NIP7, ACBD3, LIMD2, LMCD1, TTC4, POLG, GTF2B, TIMM8A, SMPD1, ITGB8, CUL5, RPS12,
IDH1, ECE1, RHPN1, MYCBP2, BICD2, TRAPPC3, MRPL4, RDH16, QSER1, ZNF26, GRK6, ECHDC3, RND3, SYNJ2, ZNF718, GRID1, SHANK2, ARID3C, SEH1L, PTDSS1, CDK9, RAB36, TMEM69, CDCP1, ZMYM6,
SDC4, SLC22A11, KCNIP4, VPS13D, BRD9, CRIM1, CLDND1, ALS2, DLG4, UBE2H, ST8SIA2, GADD45B, RRAS, CAPG, PBX3, MYOM1, SIRT3, TSC1, MAPKAPK3, MAPRE2, NIPSNAP1, BMP2K, RHCG, RAD50, RTN3,
STK33, CLDN9, HOXC6, PRKAR2B, FBP2, BARX1, ATP9A, POU3F2, CDCA4, ALDH18A1, SLC12A9, TRIM29, UBE2B, CAMK2N2, CITED2, ING1, FARP2, SLC39A14, HUNK, SECTM1, CLDN11, KRT10, ARVCF, PC, CPNE4,
YBX1, SCUBE1, GABARAP, WT1, TACC2, ABI1, SLC35F5, MOXD1, ZNF10, GOLT1A, FKBP5, GALNT13, NUP188, ATAD3B, CABP7, ZNF780A, B4GALNT3, RERE, SLC9D1, BIRC7, PCGF2, DUSP3, KATNB1, MGAT5B, MFRP,
CYP4B1, ETFB, MPO, KIF5A, SLC35E3, LHX8, CPAMD8, SLCO2B1, OSBPL6, NPHS1, FLT4, CHRM1, UBE2Q1, CUEDC1, CILP, ADD3, RHOC, EXOC4, NXN, ZNF467, STAP2, NARS2, LRP8, SLC39A13, AHCY,
NME3, VPS26A, KLF1, AADAT, HTRA3, ABCG1, SIAE, CPNE7, LRRC2, PRSS16, PEPD, NPHP3, PTBP2, GAN, BSG, PGRMC2, MAPK6, KSR1, FAM81A, PHLDA1, SLC25A4, NFKBIE, VPS52, ST6GALNAC6, AUTS2,
MANEAL, LATS2, SLC35B2, CLIC4, ING2, FMNL2, ITFG1, CORO2B, SKIL, MDK, TAF6, RBM38, IWS1, AFG3L2, HSBP1, NTNG1, RNPEP, RTN4R, KLC4, RGS3, MKNK1, ST8SIA6, FNDC5, CHCHD3, BASP1,
PHKA2, SNURF, LAMC1, SYCP2, ZIC2, YTHDF2, GALE, PCSK9, KPNB1, LY6H, NPBWR1, RAB8B, GALNT10, HPD, GHR, LGI3, RET, PLK3, PUS7L, CACNA1B, ARL1, ARCN1, MRPS23, POLR2A, PURA,
ISYNA1, OGDHL, CHST8, THUMPD3, UMODL1, NOL6, SPATA6, DNMT1, DUSP8, GNB2, GLIS1, POMC, SLC8A3, MAFK, FBXL3, MUC4, MKNK2, DNALI1, CLSTN3, SLC16A9, GABRG3, HLCS, MYC, KRT38, NSD1,
MYO18A, FBXO17, TNFRSF12A, LSM14B, EBP, ZBTB7B, GBX2, CHAT, LYSMD2, BCAR1, TMEM63B, FADD, C1QL2, ZNF517, LRRC20, TNNC2, BAD, FAM111A, IL27RA, PPM1E, CCDC24, KCNMB4, WDHD1, DAB1, SIGLEC5,
CHD6, CLN6, PRKCQ, LCN10, ZMYM1, HIVEP2, PPIH, NUAK2, LHX6, ACTL6B, PDGFD, GTPBP10, BAIAP2L1, MIER1, ABCA13, ATP6V0D1, RFC2, CACNA1I, DDX10, AFF1, HECTD2, FYTTD1, FBXO7, PDE4A, SIGIRR,
TCF3, RNF44, PRRT3, TMEM9, FTCD, SLC16A5, SH3PXD2A, REEP3, SPIRE2, GUCY1A2, CBX3, PNPLA1, PPP1R2, BTN2A2, RANBP1, ATG9B, ENTPD6, PAXIP1, IGFBP7, PKP2, SMAD7, ANXA11, CLK2, MRPL27, CDH23,
GNS, CLP1, BCR, MAF, RXFP3, NAPSA, PHF19, NIPBL, SCNN1B, ZFAND3, GPR20, AP3B2, AKAP6, GPR150, IMP4, LIG1, GPR155, METTL5, PHF13, CAMK2A, PJA2, CTBS, DCUN1D3, PDLIM4, KCNJ9,
IFNGR2, SIM2, SERPINA1, TESK1, SERTAD4, RSPO1, PNPLA6, NRXN2, MPP1, RCSD1, SIX3, CHRM3, ANKH, IL11, ABCG4, SCP2, DHX16, UNC5B, FAM78A, RBM39, BACH2, SCYL1, ART5, STK10, LYPLA2,
RAPGEF1, GGA3, UGT1A10, TSPYL1, PPP2R5A, PRRT2, CRABP2, PRPF6, GEMIN7, INTS6, EHMT2, AFF2, RIMS4, ATXN3, ATAD2, PIP5KL1, UBTD2, MRPS30, CSF2, WASL, PARK7, RNF39, LMO1, SCMH1, FBXO10,
MYO18B, CCDC62, PTGES, MADD, PLXND1, COL6A2, ATP6V0A2, GRIK1, GP6, RPS6KB2, PITPNM1, NEU1, ARL2, PRKAG2, DMTF1, MAP1LC3A, TOP2B, JAZF1, DRC4, ZNF789, SPOCD1, NEU4, TSC22D3, NSMAF, ZMYM2,
PLXNA1, PPP1R12C, ANP32B, ZSWIM4, LIFR, APPBP2, LONRF3, FRS3, GNAO1, ANKRD11, KDR, BOP1, FLNC, SLC35B4, ADAMTSL5, PTMS, MAT2B, TNFRSF1B, ANKS1A, GAD1, ZXDC, PDP2, RPS6KA3, CMTM1, RICTOR,
PNRC1, ARL5A, STX2, ACSL1, CMTM6, GBF1, TSKS, CC2D1B, PRKAR1A, MATN1, VPS54, UBR2, CRYBB2, PAQR9, ZNF584, SLC6A11, PRKD3, COPE, NDST2, NR2F2, TBC1D10C, LPIN1, MAP3K10, STEAP4, RAD9A,
SGSH, PSD2, ZMIZ1, CTNNA1, GSK3A, ALK, RETSAT, XKR7, SUSD3, CPA4, B3GNT3, PTBP1, HEATR3, FNTA, SH2D4B, TRAF5, PRDM11, ATP11A, FIGN, GPHN, BLK, SLC39A1, SSTR5, PI16, SLC38A3,
MRPL28, TINAGL1, CLIC1, PBXIP1, IRF4, EXOSC4, WNT9A, TP53I13, ZNF804A, SLC25A1, LYL1, SPOCK1, ABCC12, TPPP, EPS15, BMP6, CUL1, TNXB, SEC11A, ALX4, GFOD2, SERTAD1, WDR1, ELL2, NOTCH1,
DFFB, MASTL, MAP3K14, STX5, PCBP1, DOCK6, WNT3, CHD4, MLN, TMEM39B, HOXC8, CASZ1, PDE1A, FEZ1, CCDC97, CALB2, PHACTR2, FGF18, SLC25A37, WDR20, B3GAT3, SSTR3, ADAMTS2, TMEM126A, GDF6,
SLC30A6, F3, GPR88, SLC29A4, LONP2, NDUFB6, GTF2IRD1, PARN, ALKBH6, SGCD, CDKN1C, MAN2A1, MADCAM1, DEPDC5, USP51, DPP10, LOXL2, ZBTB37, KCNE1, STAT5B, SDCBP, MYL6B, GOLGA7, USP12, RAB14,
ERGIC1, LDHD, MBP, STIM1, SAMD13, PFKL, E2F4, RBM7, RCOR1, CNFN, CNOT3, PLEKHO1, RYK, PLEKHG2, ACADVL, TLR5, SORCS3, RPL3L, GPR12, TMEM163, BDKRB2, GNAZ, CNOT2, YPEL5, RAB6B,
SESN3, CYB5B, ARHGEF17, EGFL7, ZNF23, TBC1D9B, ANKRD9, RALBP1, C1QTNF8, RNASET2, EGFR, FAH, HOXD11, ACTR3, NR2F6, MPP2, GRB10, BRWD1, DRD2, BCL11B, KBTBD4, ASGR1, CNNM3, PIAS1, CD302,
MACF1, ANXA5, RGS8, PRCP, PPP1R9B, ERBB2, RNF32, RASA3, PDPK1, KDELR3, RSAD1, HPCAL1, ZNF579, IGF2BP2, RARRES2, FNDC3A, GNL1, MARCO, GRM3, AKT3, LCAT, HOXB2, JOSD2, MAPT, EBF3,
DDX41, SERBP1, TRA2A, PLEKHG4, RNF40, PER1, ZNF480, PITX1, STAT5A, SRC, DONSON, CASKIN1, PHOX2B, ACTG1, PHLDA2, TRIM13, MTHFR, ABHD8, HLA-F, TAOK3, GPR37L1, CAPZB, BCL9L, SIDT2, IQCC,
DENND1B, MEGF6, WNT1, SENP7, ATXN7L2, FBXL5, EPHB6, TAS2R40, DYRK1A, SLC30A1, CACNA2D1, PRR14, PRRG2, CCDC51, WDR4, KCNA2, SMCP, BOLA3, UNC45A, CDH24, TRIB2, TXLNA, EXOSC3, ZBTB16, NOB1,
CLTCL1, TGM2, DMKN, SACK1C, RDH13, DNAH10, MAP4K2, RGS19, SH3BP5L, IGLL1, ETV4, ZNF652, GALNT5, PXDN, CDH13, SPSB3, EGR4, NOM1, TFAP4, OTUD4, SPRED3, NUTF2, TTLL11, ATP6V0A1, SEC24B,
ENTPD8, RIMS3, IREB2, KCNQ1, PAX5, BNC1, ARID4A, ERC1, B4GALT4, PDSS1, CCND3, ZNF606, DDX54, MAGI3, CXXC5, QKI, LCK, FGF22, CERK, MAP2K7, MAN1C1, TEAD3, CAPN7, XRN2, PHF21B,
NCALD, PURG, PBX2, ST14, TCFL5, TMEM143, CDC42EP4, LLGL1, LUZP1, ACADM, HCRT, NEUROG1, UBE2J2, SLC33A2, BCKDHA, TBC1D1, SNX8, BAHD1, CCDC57, HEMK1, CHST5, SIGLEC10, KCNAB1, CACNA1A, ATP6V1G1,
RAX, PGLYRP1, VPS37D, ADCY6, MAFF, IKBKE, GNB5, RUSC2, DOK5, RNF157, KCNJ12, TLE2, CA14, STAC3, CSNK1D, ZNF524, NUP153, GAL, IRF5, KHSRP, CPNE2, GMIP, AMFR, TRIM2, ACHE,
PTCH2, A4GALT, TAS2R16, SP100, RAI14, SESN2, ARHGAP21, CMIP, SUB1, TOP3B, CRX, SH3BGRL3, KCNIP1, RTN4RL2, TBC1D22B, HIRA, PTOV1, HTRA1, EGFLAM, VGLL4, TOLLIP, SNX4, MEIS1, ASTL, KRT82,
EBI3, FAM3C, OSBPL8, DCXR, E2F5, PSD4, NR1D2, MARK2, NFYC, FRAT1, DPYSL3, SLIT3, OLFM3, SLC17A7, CPLX3, THAP2, DUS3L, PODXL2, PKD1L2, SYT14, FGF4, HEY1, SPON1, COL5A1, COQ4,
WDR59, FNBP1L, LEF1, CD276, LY6D, INSIG1, UPF2, ZNF436, TMEM50B, MOCS2, FURIN, SERTAD3, PKNOX2, KIAA1755, COL15A1, BCL2L1, PMFBP1, TMEM161B, FOXE3, SAMD11, USP38, PPP1R13L, YAF2, SLC22A1, ADCYAP1,
CRKL, AMOTL1, EFNB3, GABBR2, TMC4, MRPL55, ID1, CYLD, CSNK2A2, ZMIZ2, TMED9, GRIN2C, TNFRSF8, USP2, FSTL4, CBR3, DBN1, CACNA2D3, CIB4, MXD3, ANKRD12, LRRC61, CCDC42, ZNF236, RNF11,
RARA, SLC9A2, TAS1R2, SAMD1, DDX3X, SAP30, LYPD5, ZYG11B, PEX14, ATG10, ARL16, CAV3, APLP1, PRPF39, SEMA3C, SPSB1, PGPEP1, GNG4, DCUN1D4, NPC1, MKRN1, KCNH2, RBM15, USP49, GCH1,
ARHGAP12, TGIF2, GPR68, GCSH, COASY, RSPO4, TAGLN, UNC5A, RASSF5, NPAS3, COL23A1, DLC1, KIF13B, CDT1, KLK5, CDK10, NRXN1, HSDL1, PTP4A2, DYRK2, FAM53B, MATR3, SGCA, SNX12, LCT,
MARK3, TMED1, CD247, NFAM1, POU4F3, KCNB2, TRIM27, KRT9, PLA2G12A, MAP7, SNTG1, ZC3HAV1, CAMK2N1, LZTS2, LRRC42, PPIL2, ABLIM2, SYT6, CLDN14, NEDD9, IRF2, MRAP, GLS2, ZDHHC9, NFIL3,
KBTBD7, RPL28, PLXNA3, JOSD1, TSC22D1, ARMC7, AZI2, ACTR10, PAK1, WFDC1, TRAPPC4, DACH1, TACC3, COL25A1, LRFN4, RALGDS, CDH16, KCNJ11, SLC12A5, CDC42BPG, PRR5, SACK1G, SP4, BAX, PPIL1,
KCMF1, SGCB, SP2, RAPGEF3, ROM1, TCF7L1, APOC3, TWIST1, EPHB4, WNT4, CHEK1, REEP1, PPME1, ANAPC7, RECQL4, KCND2, EVI5L, SH3PXD2B, MAG, ALKBH4, TRERF1, BAZ2B, ASZ1, CDK2AP1, MSI1,
PHF10, ITPKB, TCF12, WWC1, ZBTB22, JSRP1, VIPR2, CDYL2, PHACTR1, LRRC45, DGKZ, CACYBP, GRM6, TNFRSF1A, PLD3, RORA, ARL10, CIITA, JAGN1, MYT1L, LIG3, TRPV3, CREB3L2, FEM1C, TWSG1,
CFDP1, STX10, MEIS3, HSPG2, MUC2, DHCR7, GALNT9, ALPL, TSGA10, LMAN2, SPMAP2, RASIP1, SLC12A2, ELL3, SCD, HPCAL4, TMEM123, PGM1, DGCR2, UBE2G2, MZF1, KCTD11, HAPLN3, STAG3, BLCAP,
COL9A1, IRF2BP2, BTBD1, MAZ, B3GALT6, CNOT12, SLC7A5, TMEM44, GRM4, FMR1, ZFPM1, UTP14A, NUDT21, FA2H, HSPA12B, OSGEP, ARHGEF10, DDB2, RAD23B, WNT7A, SIRT5, PCBP2, RWDD3, DRD4, ANTXR1,
DNAH8, SPACA4, VPREB1, GDF15, TMC8, LRRC47, SDHB, SFPQ, DNAH3, CHIC2, TUBB3, DGKD, ACBD6, APOA4, DYNLL1, ATP9B, AKAP8L, ATP1B1, USP25, TMPRSS5, HDGF, TRIM45, KIAA1217, PDE6G, TK2,
CORO1C, NTRK3, TTF2, SERPINE1, CACNB1, DPP7, BCAN, CPM, PRDM10, CAPN1, IL22RA1, KIF1A, ELF2, ISOC2, GCNT4, GSG1L, CLDN7, GMEB2, N4BP3, SCN10A, HSD17B4, MRC2, CAP2, PIM3, CDH5,
CACHD1, TFAP2D, GCK, BRD3, HYOU1, SOS1, LRCH4, DUSP22, CNTNAP1, MYO1G, NUCB2, GATA6, FAM120AOS, KL, PDGFA, SIPA1L3, CNTNAP2, TTC33, USP11, TNIK, MUC1, TIMP2, GRB14, MICAL1, LHX3,
SOX9, ZNF608, MCM3AP, RXRG, EDAR, CHKA, SPATA13, MYB, WDR18, KLHL8, ASXL2, FUT4, PRSS12, SHB, ASCL2, QPCTL, ABHD14B, PDIA4, ZYX, NRG2, DRC8, USP1, ERN2, CYP51A1, TBC1D13,
PLOD3, DIP2C, GRAP2, GRAMD1A, TOR3A, ZNF746, MBD4, CRAT, PLAGL2, RAPH1, CENPT, GNAS, PPEF2, EDN3, JUND, GOLPH3, LRP12, KCNA10, ARID1B, AMZ2, PRAM1, CD109, CD40, CDIPT, CCDC8,
LAMB1, CTCF, ARL3, ICAM1, IL16, TCF25, PPARGC1B, ZNF777, KRABD3, MORC2, MAL, PPP2R2C, MAPRE3, ZNF282, POLRMT, CHID1, PAX6, BMI1, ZCCHC12, CCDC116, MSH5, MAP3K6, CLIC6, RPL10, MTMR8,
ZBTB7A, DOK3, CDS1, NEDD4, CEP72, NELL1, THBS2, COPS7B, ITGAL, HSD17B2, CAMTA2, NFXL1, TMEM52, MEST, RXRA, AJAP1, TSC22D2, CAPNS1, TTYH2, TTYH3, WDR26, CDKAL1, VTCN1, RGMA, DLK1,
ZNF804B, HES1, DKK4, CACNB4, INPP5B, CNN2, HS3ST4, COX6B2, NCR2, TMEM158, CD151, FAM53A, CHMP2A, SULF1, OLFM2, CIC, PURB, SCHIP1, LYPD3, POMT1, RALGPS1, PALLD, SLC34A3, SLC1A6, STYXL1
